# proteasome-mediated ubiquitin-dependent protein catabolic process

Organism: Rattus norvegicus
Source: Gene Ontology annotations
Aspect: biological process
Evidence codes: IBA biological aspect of ancestor; IDA direct assay; IEA electronic annotation; IMP mutant phenotype; ISO sequence orthology; ISS sequence or structural similarity

The chemical reactions and pathways resulting in the breakdown of a protein or peptide by hydrolysis of its peptide bonds, initiated by the covalent attachment of ubiquitin, and mediated by the proteasome.

Genes annotated directly (15):
- Cd2ap (CD2-associated protein): involved in, IDA PMID:15001553
- Cul3 (cullin 3): acts upstream of or within, ISO | involved in, ISS; IBA; IEA; ISO
- Cul4a (cullin 4A): acts upstream of or within, ISO | involved in, IEA; ISO
- Fbxl19 (F-box and leucine-rich repeat protein 19): acts upstream of or within, ISO | involved in, IEA; ISO
- Nhlrc1 (NHL repeat containing E3 ubiquitin protein ligase 1): acts upstream of or within, ISO | involved in, ISS; IBA; IEA; ISO
- Nploc4 (NPL4 homolog, ubiquitin recognition factor): involved in, IBA; IEA
- Psma5 (proteasome 20S subunit alpha 5): involved in, IEA; IBA; ISO
- Psmb3 (proteasome 20S subunit beta 3): involved in, IEA; IBA; ISO
- Psmb5 (proteasome 20S subunit beta 5): acts upstream of or within, ISO | involved in, IBA; IEA; ISO
- Spop (speckle type BTB/POZ protein): acts upstream of or within, ISO | involved in, IEA; ISO
- Tbl1x (transducin (beta)-like 1 X-linked): acts upstream of or within, ISO | involved in, IEA
- Tbl1xr1 (TBL1X/Y related 1): acts upstream of or within, ISO | involved in, IEA
- Trim72 (tripartite motif containing 72): acts upstream of or within, ISO | involved in, IBA
- Ube2d3 (ubiquitin-conjugating enzyme E2D 3): acts upstream of or within, ISO | involved in, ISS; ISO
- Ube2i (ubiquitin-conjugating enzyme E2I): involved in, IMP PMID:9013644

Genes annotated directly: involved in, IBA (97):
Kbtbd2, Psmb10, Klhl24, LOC134485753, Klhl17, Zfand2a, Ube2g1l1, Plaa, Klhl10, Dtx3l, Psmd8, Wdr26, Klhl30, Ube3d, Trim71, Ubxn11, Asb14, Sharpin, LOC120103107, Rnf115, Pramel36, Klhl29, Siah2, Pramef25, LOC134481897,
Ranbp10, Spopfm2l1, Klhl23, Pramel38, Dtx2, Armc8, Kctd2, Ccin, Klhl4, Ubxn7, Psmc3, Psmc1, Rnf181, Kbtbd3, Pramel7, Klhl41, Spsb2, Psmd2, Kbtbd8, Klhl12, Klhl38, Dcaf11, Syvn1, LOC134481896, Pramef17,
Nsfl1c, Psmc2, Klhl28, Rhobtb3, Klhl2, Pramef8l2, Pramel36l1, Pramel53, Psma8, Klhl7, Psmc4, Kbtbd12, Tdpoz2l1, Pramel, LOC134485749, Pramef8, Trim2, Klhl36, Ranbp9, Pramel53l1, Asb18, Pramel34, Trim3, Psmb6l1, Pramef12,
Pramel6, Ube2u, Pja1, Asb10, Klhl40, Afg2b, Pramex2, Ubxn2a, Dtl, Psmd1, Pramef20, Pramef20l1, Ubxn2b, Kctd5, Fem1a, Klhl11, Klhl21, Spsb4, Asb16, Ube2g1, Hectd1, Spopfm2l2

Genes annotated directly: involved in, ISS; IBA; IEA; ISO (9):
- Appbp2 (amyloid beta precursor protein binding protein 2)
- Asb2 (ankyrin repeat and SOCS box-containing 2)
- Crbn (cereblon)
- Fem1b (fem-1 homolog B)
- Klhl20 (kelch-like family member 20)
- Psmc5 (proteasome 26S subunit, ATPase 5)
- Siah1 (siah E3 ubiquitin protein ligase 1)
- Tnfaip1 (TNF alpha induced protein 1)
- Vcp (valosin-containing protein)

Genes annotated directly: involved in, IEA; ISO (35):
- Ambra1 (autophagy and beclin 1 regulator 1)
- Asb11 (ankyrin repeat and SOCS box containing 11)
- Asb7 (ankyrin repeat and SOCS box-containing 7)
- Asb9 (ankyrin repeat and SOCS box-containing 9)
- Birc2 (baculoviral IAP repeat-containing 2)
- Btrc (beta-transducin repeat containing E3 ubiquitin protein ligase)
- Cul1 (cullin 1)
- Dcaf13 (DDB1 and CUL4 associated factor 13)
- Ercc8 (ERCC excision repair 8, CSA ubiquitin ligase complex subunit)
- Fbxo28 (F-box protein 28)
- Fbxo44 (F-box protein 44)
- Fbxo7 (F-box protein 7)
- Herc2 (HECT and RLD domain containing E3 ubiquitin protein ligase 2)
- Kcmf1 (potassium channel modulatory factor 1)
- Kif14 (kinesin family member 14)
- Klhl42 (kelch-like family, member 42)
- Marchf6 (membrane associated ring-CH-type finger 6)
- Mdm2 (MDM2 proto-oncogene)
- Ndfip1 (Nedd4 family interacting protein 1)
- Nedd4l (NEDD4 like E3 ubiquitin protein ligase)
- Pml (PML nuclear body scaffold)
- Rab40b (Rab40b, member RAS oncogene family)
- Rnf122 (ring finger protein 122)
- Rnf7 (ring finger protein 7)
- Smad6 (SMAD family member 6)
- Socs7 (suppressor of cytokine signaling 7)
- Tbx21 (T-box transcription factor 21)
- Topors (TOP1 binding arginine/serine rich protein, E3 ubiquitin ligase)
- Trim36 (tripartite motif-containing 36)
- Trim45 (tripartite motif-containing 45)
- Ube2c (ubiquitin-conjugating enzyme E2C)
- Ube2s (ubiquitin-conjugating enzyme E2S)
- Ubr2 (ubiquitin protein ligase E3 component n-recognin 2)
- Usp44 (ubiquitin specific peptidase 44)
- Znrd2 (zinc ribbon domain containing 2)

Genes annotated directly: acts upstream of or within, ISO (14):
Gba1, Otud5, Ppp2cb, Pmp22, Rnf170, Epm2a, Trim63, Ube4b, Agap3, Naglu, Ppp2r5c, Edem3, Fbxl22, Ube2h

Genes annotated directly: involved in, IBA; IEA; ISO (18):
Bfar, Cop1, Fem1c, Hectd3, Itch, Kctd17, Klhl6, Pja2, Psma1, Psma4, Psmb2, Psmb8, Rnf186, Smurf1, Spopl, Wwp1, Wwp2, Znrf1

Genes annotated directly: involved in, ISO (46):
Ndfip2, Marchf8, Fbxw11, Arrb2, Skp2, Kbtbd6, Znrf4, Fbxo9, Rnf126, Peli1, Ubr5, Bag6, Ctnnb1, Fbxl17, Arih2, Ubr1, Trim26, Zswim8, Kctd13, Smurf2, Lrrc58, Derl1, Lztr1, Rbx1, Faf2,
Dtx4, Sirt1, Cdc34, Psmb1, Spsb3, Ankrd9, Ube2d1, Kat5, Rab40c, Arrb1, Cul5, Trim13, Dnajb2, Dcaf1, Ifi27, Fbxl3, Ube2n, Ube3a, Skp1, Pcbp2, Rnf216

Genes annotated directly: involved in, ISS; IEA; ISO (6):
Armc5, Fbxw5, Fbxw7, Nfe2l2, Prkn, Stub1

Genes annotated directly: involved in, ISS; ISO (15):
Bmal1, Clock, Ddit3, Fbxo31, Fbxw8, Gsk3a, Huwe1, Klhdc2, Klhdc3, Mta1, Rnf187, Sirt2, Socs2, Trim9, Ubr4

Genes annotated directly: involved in, IBA; ISO (23):
Kbtbd7 Pramef27 Psmb7 Psma6 Klhl3 Psma3 Pramex1 Psma2 Fbxo45 Psmb4 Zfand2b Ube2b Psmb9 Keap1 Pramef8l3 Rbck1 Trip12 Psma7 Psmb6 Cul4b Pramel38l2 Sh3bgrl LOC100909936

Genes annotated directly: involved in, ISS; IBA; ISO (11):
Rffl, Vhl, Pcnp, Ube2w, Klhl22, Atxn3, Rnf4, Ddb1, Kctd10, Fbxo11, Rnf34

Genes annotated directly: involved in, IEA (9):
- Anapc11 (anaphase promoting complex subunit 11)
- Psmf1 (proteasome inhibitor subunit 1)
- Trim28 (tripartite motif-containing 28)
- Rmnd5a (required for meiotic nuclear division 5 homolog A)
- Rmnd5b (required for meiotic nuclear division 5 homolog B)
- Ltn1 (listerin E3 ubiquitin protein ligase 1)
- Ufd1 (ubiquitin recognition factor in ER associated degradation 1)
- Kat7 (lysine acetyltransferase 7)
- Usp14 (ubiquitin specific peptidase 14)

Genes annotated directly: involved in, IEA; IBA (4):
Maea, Psmb3l2, Rad23a, Rad23b

Further genes annotated to more specific terms (71):
Anapc13, Anapc1, Fbxl4, Fbxw4, Anapc4, Fbxo46, Anapc5, Fbxo3, Cdc23, Fzr1, Fbxo39, Npb, Fbxl18, Wwtr1, Cdc26, ENSRNOG00000066836, Ascc3, Fbxl2, AABR07064719.2, Ubr3, Ecrg4, Fbxl7, Ate1, Ascc2, Fbxl21,
Fbxl20, Fbxo6, Cdc27, Fbxo22, Anapc2, Fbxo17, Dcaf12, Fbxl15, Klhdc10, Klhl15, Klhdc1, Elob, Ccnf, Riok3, Fbxo42, AABR07002848.1, Akirin2, Eloc, Fbxo4, Amn1, Anapc15, Elobl9, Cdc20, Dmac2, Rnf10,
Fbxo27, Anapc16, Fbxl5, Fbxo2, Anapc10, Zfp598, Fbxo38, Fbxl16, Lrrc29, Cul2, Zfp574, Anapc7, LOC134480734, Fbxl18l1, Nemf, Fbxo48, Trip4, Cdc16, Nccrp1, Fbxo24, Trpc4ap

Identifier: GO:0043161
Synonyms: proteasomal pathway; proteasomal ubiquitin-dependent protein breakdown; proteasomal ubiquitin-dependent protein catabolic process; proteasomal ubiquitin-dependent protein catabolism; proteasomal ubiquitin-dependent protein degradation
Parent terms: is a ubiquitin-dependent protein catabolic process; is a proteasomal protein catabolic process
Child terms with annotated genes: anaphase-promoting complex-dependent catabolic process (22); SCF-dependent proteasomal ubiquitin-dependent protein catabolic process (47); ubiquitin-dependent protein catabolic process via the N-end rule pathway (6); cytoplasm protein quality control by the ubiquitin-proteasome system (3); nuclear protein quality control by the ubiquitin-proteasome system (4); ubiquitin-dependent protein catabolic process via the C-end degron rule pathway (18); ribosome-associated ubiquitin-dependent protein catabolic process (10)
